Gene list: PMC5740759-40246 2017 131 MOESM1 ESM.xlsx-Table S7-HSF1-Neigbhors-HSF1 Neighbors Hg38 HSF1
Species: Homo sapiens
Database: Enrichr library Rummagene transcription factors
Study: PMC5740759
Set type: gene sets mined from supplementary tables of open-access papers
Resource: https://rummagene.com/

Genes (22):
MAF1, SCX, ADCK5, HSF1, SCRT1, TONSL, SLC39A4, DGAT1, CYC1, EXOSC4, SLC52A2, WDR97, CPSF1, GPAA1, CATSPERQ, BOP1, SLC52A1, VPS28, HGH1, MROH1, FBXL6, SHARPIN
